Organism: Homo sapiens
Source: Probes & Drugs

Targets (8):
- ABL1 (ABL proto-oncogene 1, non-receptor tyrosine kinase): cellular pActivity 5.59
- BMX (BMX non-receptor tyrosine kinase): covalent; biochemical pActivity 7.96; cellular pActivity 7.8
- BTK (Bruton tyrosine kinase): biochemical pActivity 6.36
- DDR1 (discoidin domain receptor tyrosine kinase 1): biochemical pActivity 6.58
- KIT (KIT proto-oncogene, receptor tyrosine kinase): cellular pActivity 5.7
- MAPK14 (mitogen-activated protein kinase 14): biochemical pActivity 6.97
- PDGFRA (platelet derived growth factor receptor alpha): cellular pActivity 6.17
- PDGFRB (platelet derived growth factor receptor beta): cellular pActivity 6.04

Compound: CHMFL-BMX-078
